Id1 (inhibitor of DNA binding 1, HLH protein)
Mus musculus, TFLink, small- and large-scale evidence

Targets (11):
- Alpl (alkaline phosphatase, liver/bone/kidney)
- Bglap2 (bone gamma-carboxyglutamate protein 2)
- Cdkn1a (cyclin dependent kinase inhibitor 1A)
- Cdkn2a (cyclin dependent kinase inhibitor 2A)
- Ifng (interferon gamma)
- Myod1 (myogenic differentiation 1)
- Rel (Rel proto-oncogene, NFKB subunit)
- Rorc (RAR-related orphan receptor gamma)
- Runx2 (runt related transcription factor 2)
- Thbs1 (thrombospondin 1)
- Tnf (tumor necrosis factor)
